# MP_NO_SPONTANEOUS_MOVEMENT

Organism: Mus musculus
Source: MSigDB 2026.2.Mm, Mammalian Phenotype Ontology

failure of neonates or embryos to initiate any voluntary or spontaneous change in position or posture, with or without external stimulus

Members (25):
Foxg1, Fbxo45, Nbea, Chrng, Dll1, Ryr1, Myog, Htra2, Snap25, Erbb3, Tshz3, Fgfrl1, Olig2, Ilf3, Musk, Atp1a2, Gnas, Stac3, Cacna1s, Agrn, Nrg1, Mycn, Dhcr7, Slc32a1, Lrp4

Exact source: MP:0001404
